# aggrephagy

Organism: Gallus gallus
Source: Gene Ontology annotations
Aspect: biological process
Evidence codes: IBA biological aspect of ancestor; IEA electronic annotation

The selective degradation of protein aggregates by macroautophagy.

Genes annotated directly (7):
- ATG4A (autophagy related 4A cysteine peptidase): involved in, IBA
- ATG4B (autophagy related 4B cysteine peptidase): involved in, IBA
- ATG4C (autophagy related 4C cysteine peptidase): involved in, IBA
- SQSTM1 (sequestosome 1): involved in, IBA; IEA
- UBQLN1 (ubiquilin 1): involved in, IEA
- WDFY3 (WD repeat and FYVE domain containing 3): involved in, IBA; IEA
- WDR81 (WD repeat domain 81): involved in, IBA; IEA

Identifier: GO:0035973
Parent terms: is a macroautophagy
